Organism: Homo sapiens
Source: Harmonizome dataset GeneRIF Biological Term Annotations
Set type: biological term
Association: gene-biological term associations from literature-supported statements describing functions of genes
Measurement: association by literature curation

Genes (55):
ACVRL1 PARP1 VEGFA F8 TERC GDF2 CDKN1A RHNO1 BRCA1 FERMT1 TOP1 BIK FAS PRKDC RPS6KA3 E2F1 AKT1 ZNF148 STAT3 TYR H2AX TERT MYH7 NBN BAX
SMAD4 PPP1CC CHEK1 MIR214 CD40LG TNF ISG15 ATR CDKN2A BMPR2 MAPK14 ATM BAK1 ITGAV HIF1A SRC UPF1 MTOR E2F3 BCL6 PCNA MYB H3-4 MIR210 ENG
DBF4 TP53 BRCA2 CHEK2 SIL1

Gene set: telangiectasia
